Organism: Homo sapiens
Source: Enrichr library Orphanet Augmented 2021
Set type: genes associated with a disease
Resource: http://www.orphadata.org/

Genes (101):
- TIMM13 (translocase of inner mitochondrial membrane 13)
- C19orf53 (chromosome 19 open reading frame 53)
- NUTF2 (nuclear transport factor 2)
- LSM4 (LSM4 homolog, U6 small nuclear RNA and mRNA degradation associated)
- WDR83OS (WD repeat domain 83 opposite strand)
- TBCB (tubulin folding cofactor B)
- ROMO1 (reactive oxygen species modulator 1)
- HSD17B10 (hydroxysteroid 17-beta dehydrogenase 10)
- NAA38 (N-alpha-acetyltransferase 38, NatC auxiliary subunit)
- CIAO2B (cytosolic iron-sulfur assembly component 2B)
- AP2S1 (adaptor related protein complex 2 subunit sigma 1)
- NDUFB7 (NADH:ubiquinone oxidoreductase subunit B7)
- COPS6 (COP9 signalosome subunit 6)
- DCTPP1 (dCTP pyrophosphatase 1)
- EIF3I (eukaryotic translation initiation factor 3 subunit I)
- SLC25A11 (solute carrier family 25 member 11)
- EXOSC5 (exosome component 5)
- COX8A (cytochrome c oxidase subunit 8A)
- METTL26 (methyltransferase like 26)
- LAMTOR2 (late endosomal/lysosomal adaptor, MAPK and MTOR activator 2)
- ZNF593 (zinc finger protein 593)
- TMEM147 (transmembrane protein 147)
- NAA10 (N-alpha-acetyltransferase 10, NatA catalytic subunit)
- MRPS11 (mitochondrial ribosomal protein S11)
- CUTA (cutA divalent cation tolerance homolog)
- STOML2 (stomatin like 2)
- BANF1 (barrier to autointegration nuclear assembly factor 1)
- SSNA1 (SS nuclear autoantigen 1)
- NDUFA11 (NADH:ubiquinone oxidoreductase subunit A11)
- EXOSC4 (exosome component 4)
- PUF60 (poly(U) binding splicing factor 60)
- TRAPPC2L (trafficking protein particle complex subunit 2L)
- SNU13 (small nuclear ribonucleoprotein 13)
- RUVBL2 (RuvB like AAA ATPase 2)
- RFXANK (regulatory factor X associated ankyrin containing protein)
- MEA1 (male-enhanced antigen 1)
- POLR2L (RNA polymerase II, I and III subunit L)
- CLPP (caseinolytic mitochondrial matrix peptidase proteolytic subunit)
- ELOF1 (elongation factor 1)
- MRPS7 (mitochondrial ribosomal protein S7)
- OTUB1 (OTU deubiquitinase, ubiquitin aldehyde binding 1)
- ZNRD2 (zinc ribbon domain containing 2)
- ARL2 (ARF like GTPase 2)
- SNRNP25 (small nuclear ribonucleoprotein U11/U12 subunit 25)
- NDUFS6 (NADH:ubiquinone oxidoreductase subunit S6)
- NAXE (NAD(P)HX epimerase)
- STRA13
- PPP1CA (protein phosphatase 1 catalytic subunit alpha)
- SELENOH (selenoprotein H)
- FDX2 (ferredoxin 2)
- SNRPD2 (small nuclear ribonucleoprotein D2 polypeptide)
- URM1 (ubiquitin related modifier 1)
- PSMC5 (proteasome 26S subunit, ATPase 5)
- FIBP (FGF1 intracellular binding protein)
- POLR2I (RNA polymerase II subunit I)
- POLR2E (RNA polymerase II, I and III subunit E)
- MPV17L2 (MPV17 mitochondrial inner membrane protein like 2)
- NHP2 (NHP2 ribonucleoprotein)
- GET3 (guided entry of tail-anchored proteins factor 3, ATPase)
- PHPT1 (phosphohistidine phosphatase 1)
- POP7 (POP7 ribonuclease P/MRP subunit)
- NDUFB11 (NADH:ubiquinone oxidoreductase subunit B11)
- ELOB (elongin B)
- TRMT112 (tRNA methyltransferase activator subunit 11-2)
- PSMB3 (proteasome 20S subunit beta 3)
- PSMC3 (proteasome 26S subunit, ATPase 3)
- SCAMP3 (secretory carrier membrane protein 3)
- ELP6 (elongator acetyltransferase complex subunit 6)
- MRPL11 (mitochondrial ribosomal protein L11)
- SURF2 (surfeit 2)
- PTRHD1 (peptidyl-tRNA hydrolase domain containing 1)
- CUEDC2 (CUE domain containing 2)
- MRPS12 (mitochondrial ribosomal protein S12)
- PAFAH1B3 (platelet activating factor acetylhydrolase 1b catalytic subunit 3)
- SNRPC (small nuclear ribonucleoprotein polypeptide C)
- MRPL21 (mitochondrial ribosomal protein L21)
- NEDD8 (NEDD8 ubiquitin like modifier)
- POLR2G (RNA polymerase II subunit G)
- PSMB6 (proteasome 20S subunit beta 6)
- YIF1A (Yip1 interacting factor homolog A, membrane trafficking protein)
- RNF181 (ring finger protein 181)
- LAGE3 (L antigen family member 3)
- APRT (adenine phosphoribosyltransferase)
- FARSA (phenylalanyl-tRNA synthetase subunit alpha)
- MRPS24 (mitochondrial ribosomal protein S24)
- BABAM1 (BRISC and BRCA1 A complex member 1)
- MYG1 (MYG1 exonuclease)
- PSMD8 (proteasome 26S subunit, non-ATPase 8)
- NDUFS8 (NADH:ubiquinone oxidoreductase core subunit S8)
- NTMT1 (N-terminal Xaa-Pro-Lys N-methyltransferase 1)
- CFL1 (cofilin 1)
- ANAPC11 (anaphase promoting complex subunit 11)
- AURKAIP1 (aurora kinase A interacting protein 1)
- ADRM1 (ADRM1 26S proteasome ubiquitin receptor)
- MRPL28 (mitochondrial ribosomal protein L28)
- TUFM (Tu translation elongation factor, mitochondrial)
- TIMM10 (translocase of inner mitochondrial membrane 10)
- MDH2 (malate dehydrogenase 2)
- SNX17 (sorting nexin 17)
- PSMA7 (proteasome 20S subunit alpha 7)
- NDUFB10 (NADH:ubiquinone oxidoreductase subunit B10)

Set: Tall stature-intellectual disability-renal anomalies syndrome ORPHA:500095
